Organism: Homo sapiens
Source: Enrichr library Rare Diseases AutoRIF ARCHS4 Predictions
Set type: genes associated with a disease
Resource: https://amp.pharm.mssm.edu/geneshot/

Genes (200):
C1QC, MOB3C, SLC2A6, CTSB, TNFRSF1B, CTSH, WAS, NFKBIE, GRN, LILRB1, PARP12, TNFRSF14, CTSD, TGFB1, SIRPA, CCR5, VAV1, EFHD2, PSAP, LILRB5, SLC43A2, ADGRE2, CASP5, MMP19, MMP9,
CYTH4, LITAF, GPSM3, IL10RA, AP5B1, GAK, ANXA11, NCF2, TNIP1, IL1RN, LILRB3, RASSF5, RIPK1, NOD2, SIGLEC1, PILRA, PIK3AP1, EHBP1L1, CCRL2, FMNL1, OSCAR, UNC93B1, CTSZ, PTPN6, CD14,
NINJ1, FCER1G, TLR2, RAB7B, TYROBP, PFKFB3, APOBR, RHOG, TMEM127, SOCS3, NUCB1, CYBA, TMBIM1, STK40, HELZ2, RNF19B, CTDSP1, LSP1, AMPD3, SQOR, AOAH, HLA-DRB1, ZC3H12A, IL4R, SH3BP1,
CHMP4B, THEMIS2, GAA, GMIP, FTL, CTSS, TRIM25, HCK, RAPGEF1, OASL, ELF4, CD4, LYN, IL6R, C5AR1, STX11, RPS6KA1, MYO1G, CREG1, TNFSF13, RAB20, CD68, PIM3, SIGLEC9, GRAMD1A,
DHX58, LILRB4, CYTH1, NCF1, CD274, MAP2K3, NFKB1, ELL, GPR132, FLVCR2, PLEKHO2, SLC15A3, STAT5A, ITGAX, CXCL16, NCF4, FERMT3, FCGRT, HLA-A, CD53, GRINA, PARP10, LCP2, CSF1R, MAN2B1,
GRK2, IFI30, KCNQ1, IRF5, AQP9, ACSL1, PLEKHO1, ARAP1, CEBPB, NFKB2, TCIRG1, TOM1, C1QA, PLAUR, STXBP2, CCR1, SECTM1, ABCD1, TAP1, CD40, ADA2, SLAMF7, VASP, SPHK1, ARHGAP30,
SRC, IFNGR2, ADORA2A, STAT6, PPP1R18, MVP, ARHGAP27, GPR84, MAPKAPK2, ADAM8, NADK, LCP1, LGALS9, BCL3, HLA-E, RELB, LAPTM5, TNFAIP2, TYMP, LILRB2, MYO9B, ICAM1, MX2, SPI1, SOCS1,
PIK3R5, ARHGAP4, TBXAS1, IRF1, CD163, IRF7, EMILIN2, MGAT1, NCKAP1L, OGFR, EHD1, CAPG, SBNO2, TICAM1, TRAF1, HCLS1, ARRB2, GBP2, TLR8, PRKCD, RIN3, NPL, MYD88, ARPC1B, C3AR1

Gene list: Pneumocystosis
